GO term: N-acetyllactosaminide beta-1,6-N-acetylglucosaminyltransferase activity
Species: Xenopus tropicalis
Database: Gene Ontology annotations
Description: Catalysis of the reaction: a beta-D-galactosyl-1,4-N-acetyl-beta-D-glucosaminyl derivative + UDP-N-acetyl-alpha-D-glucosamine = an N-acetyl-beta-D-glucosaminyl-1,6-beta-D-galactosyl-1,4-N-acetyl-beta-D-glucosaminyl derivative + UDP + H+.
Identifier: GO:0008109
Parent terms: is a acetylglucosaminyltransferase activity
Aspect: molecular function
Evidence codes: IEA electronic annotation

Genes annotated directly (1):
- XB990816 (provisional ortholog of glucosaminyl (N-acetyl) transferase 3, mucin type): enables, IEA
